sliding
Homo sapiens, Harmonizome dataset GeneRIF Biological Term Annotations

Set type: biological term
Association: gene-biological term associations from literature-supported statements describing functions of genes
Measurement: association by literature curation

Genes (23):
ACD, AKT1, APOBEC3G, DISC1, EGR1, KIF11, KIFC1, MSH2, MSH6, PCNA, POT1, POU2F1, RUVBL1, RUVBL2, SOX2, SRPK1, TFAM, TNNI3, TNNT2, TP53, TPH1, UNG, XRCC5
